Set: TG(18:2(9Z,12Z)/22:4(7Z,10Z,13Z,16Z)/18:3(6Z,9Z,12Z))
Species: Homo sapiens
Database: Harmonizome dataset HMDB Metabolites of Enzymes
Link: http://www.hmdb.ca/metabolites/HMDB52712
Set type: metabolite
Association: protein-metabolite associations by manual literature curation
Measurement: association by literature curation

Genes (34):
APOA1, APOA4, APOA5, APOB, APOC3, APOE, CD36, CEL, CES1, CETP, CPT1A, CPT1B, CPT2, DGAT1, DGAT2, LIPA, LIPC, LIPE, LIPF, LIPG, LPL, MGLL, MOGAT1, MOGAT2, MOGAT3,
MTTP, P4HB, PLB1, PNLIP, PNLIPRP1, PNLIPRP2, PNPLA3, PNPLA4, SLC27A1
